# Breast_Troester06_52genes_ProbeID

Organism: Homo sapiens
Source: GeneSigDB
Tissue: Breast
Study organism: Human
Platform: Agilent_Human1A
Source paper: PMID 17150101, Figure5b1

Figure 5. Cluster analysis of the tumor samples using 52 genes correlated with p53 status in tumors and cell lines; Probe ID

Genes (35):
APH1B ATAD2 ATOSA AURKA BTG2 CCNA2 CCND1 CDC25B CDC25C CENPF CEP55 CKS1B DDB2 FAM174A FNBP1 FOXM1 GASK1B GATA3 KIF23 MAD2L1 MCM3 MIS18A NEO1 NPEPPS NUDT1
POLD1 PREP PTTG1 RERG RNF103 SLC39A6 TAP1 TC2N TCEAL1 TOP2A
